# NONMMUG020343

Organism: Mus musculus
Source: miEAA, NPInter precursor

microRNAs (2):
mmu-mir-132, mmu-mir-212
